proteasome core complex, alpha-subunit complex
Xenopus tropicalis, Gene Ontology annotations

The proteasome core subcomplex that constitutes the two outer rings of the proteasome core complex. An example of this component is found in Mus musculus.

Identifier: GO:0019773
Parent terms: is a intracellular protein-containing complex; part of proteasome core complex
Aspect: cellular component
Evidence codes: IBA biological aspect of ancestor; IEA electronic annotation

Genes annotated directly: part of, IEA; IBA (7):
psma2, psma7, psma3, psma4, psma6, psma5, psma1
